Organism: Candida albicans SC5314
Source: Gene Ontology annotations
Aspect: molecular function
Evidence codes: IBA biological aspect of ancestor

Genes annotated directly (1):
- CAALFM_C603390WA (uncharacterized protein): enables, IBA

Further genes annotated to more specific terms (1):
SFC1

GO term: succinate transmembrane transporter activity
Enables the transfer of succinate, the dianion of ethane dicarboxylic acid, from one side of a membrane to the other.
Identifier: GO:0015141
Parent terms: is a C4-dicarboxylate transmembrane transporter activity
Child terms with annotated genes: succinate:fumarate antiporter activity (1)
